KDM4A-AS1 (Homo sapiens): relations recorded in curated interaction databases

KDM4A-AS1 interacts with HNRNPH1 (BioGRID) [PMID 26760575].